ABalaapaap
Caenorhabditis elegans, Alliance of Genome Resources curated wild-type expression

embryonic cell

Identifier: WBbt:0006206
Parent terms: is a embryonic cell

Genes expressed here (2):
- egl-18 (Putative transcription factor egl-18): (Nematoda Life Stage, in situ reporter) PMID:11532911
- elt-6 (Transcription factor elt-6): (Nematoda Life Stage, in situ reporter) PMID:11532911
